# positive regulation of chorionic trophoblast cell proliferation

Organism: Homo sapiens
Source: Gene Ontology annotations
Aspect: biological process
Evidence codes: TAS traceable author statement

Any process that activates or increases the frequency, rate or extent of chorionic trophoblast cell proliferation.

Genes annotated directly (1):
- INSL4 (insulin like 4): acts upstream of or within positive effect, TAS PMID:8702754

Identifier: GO:1901384
Synonyms: up regulation of chorionic trophoblast cell proliferation; up-regulation of chorionic trophoblast cell proliferation; upregulation of chorionic trophoblast cell proliferation
Parent terms: is a positive regulation of cell population proliferation; is a regulation of chorionic trophoblast cell proliferation
Regulates: positively regulates chorionic trophoblast cell proliferation
